# polypeptide N-acetylgalactosaminyltransferase activity

Organism: Macaca mulatta
Source: Gene Ontology annotations
Aspect: molecular function
Evidence codes: IBA biological aspect of ancestor; IEA electronic annotation

Catalysis of the reaction: UDP-N-acetyl-D-galactosamine + polypeptide = UDP + N-acetyl-D-galactosaminyl-polypeptide. This reaction is the modification of serine or threonine residues in polypeptide chains by the transfer of a N-acetylgalactose from UDP-N-acetylgalactose to the hydroxyl group of the amino acid; it is the first step in O-glycan biosynthesis.

Genes annotated directly (3):
- GALNT1 (polypeptide N-acetylgalactosaminyltransferase 1): enables, IEA
- GALNT4 (polypeptide N-acetylgalactosaminyltransferase 4): enables, IEA
- GALNT13 (polypeptide N-acetylgalactosaminyltransferase 13): enables, IEA

Genes annotated directly: enables, IEA; IBA (7):
- GALNT10 (polypeptide N-acetylgalactosaminyltransferase 10)
- GALNT11 (polypeptide N-acetylgalactosaminyltransferase 11)
- GALNT12 (polypeptide N-acetylgalactosaminyltransferase 12)
- GALNT14 (polypeptide N-acetylgalactosaminyltransferase 14)
- GALNT17 (polypeptide N-acetylgalactosaminyltransferase 17)
- GALNT18 (polypeptide N-acetylgalactosaminyltransferase 18)
- GALNT9 (polypeptide N-acetylgalactosaminyltransferase 9)

Genes annotated directly: enables, IBA; IEA (9):
GALNT15, GALNT16, GALNT2, GALNT3, GALNT5, GALNT6, GALNT7, GALNTL6, NDUFA9

Identifier: GO:0004653
Parent terms: is a acetylgalactosaminyltransferase activity; is a catalytic activity, acting on a protein
